Organism: Mus musculus
Source: miEAA, GO Annotations indirect mature

microRNAs (3):
- mmu-miR-30e-5p
- mmu-miR-340-5p
- mmu-miR-466l-3p

microRNA set: positive regulation of presynaptic active zone assembly (GO:1905520)
